GO term: TORC1 complex assembly
Species: Homo sapiens
Database: Gene Ontology annotations
Description: The aggregation, arrangement and bonding together of a set of components to form a TORC1 complex.
Identifier: GO:1905669
Synonyms: nutrient sensitive complex assembly; nutrient sensitive complex formation; rapamycin and nutrient-sensitive TOR complex assembly; rapamycin and nutrient-sensitive TOR complex formation; TOR complex 1 assembly; TOR complex 1 formation
Parent terms: is a protein-containing complex assembly
Aspect: biological process
Evidence codes: IDA direct assay; IEA electronic annotation

Genes annotated directly (2):
- PIH1D1 (PIH1 domain containing 1): involved in, IDA PMID:24036451
- TRAF2 (TNF receptor associated factor 2): involved in, IDA PMID:28489822; IEA
